POMGNT2 (Homo sapiens): relations recorded in curated interaction databases

POMGNT2 interacts with ADGRE4P (BioGRID) [PMID 33961781]; APP (BioGRID) [PMID 21832049]; ATP1B3 (BioGRID) [PMID 26186194]; BRICD5 (BioGRID) [PMID 33961781]; BTNL2 (BioGRID) [PMID 33961781]; C1orf54 (BioGRID) [PMID 33961781]; CA6 (BioGRID) [PMID 33961781]; CANX (BioGRID) [PMID 35271311]; CCDC47 (BioGRID) [PMID 35271311]; CD1B (BioGRID) [PMID 33961781]; CHRNA4 (BioGRID) [PMID 33961781]; CHRNA9 (BioGRID) [PMID 26186194]; CHRNB2 (BioGRID) [PMID 33961781]; CLEC12B (BioGRID) [PMID 33961781]; CLEC2B (BioGRID) [PMID 33961781]; CRISP2 (BioGRID) [PMID 33961781]; DHH (BioGRID) [PMID 33961781]; DNAJB9 (BioGRID) [PMID 33961781]; DNASE1L1 (BioGRID) [PMID 33961781]; DPEP2 (BioGRID) [PMID 33961781]; DPP6 (BioGRID) [PMID 33961781]; DVL2 (BioGRID) [PMID 36398662]; ECEL1 (BioGRID) [PMID 33961781]; EIF4E2 (IntAct/BioGRID) [PMID 28514442]; ELMO1 (BioGRID) [PMID 33961781].
POMGNT2 interacts with EPPIN-WFDC6 (BioGRID) [PMID 33961781]; ESR1 (BioGRID) [PMID 33731348]; FBXO2 (BioGRID) [PMID 33961781]; FBXO6 (BioGRID) [PMID 22268729, 32409323, 33961781]; FKBP14 (IntAct/BioGRID) [PMID 28514442, 33961781]; FOXL2 (IntAct/BioGRID) [PMID 25609649]; GAA (BioGRID) [PMID 33961781]; GGH (BioGRID) [PMID 33961781]; GIP (BioGRID) [PMID 33961781]; HCST (BioGRID) [PMID 33961781]; HLA-DQA1 (BioGRID) [PMID 33961781]; HLA-G (BioGRID) [PMID 33961781]; HTR3B (BioGRID) [PMID 33961781]; IDS (BioGRID) [PMID 26186194]; LDLRAD1 (BioGRID) [PMID 33961781]; LEP (BioGRID) [PMID 33961781]; LY6H (BioGRID) [PMID 33961781]; LY86 (BioGRID) [PMID 33961781]; LYZL1 (BioGRID) [PMID 33961781]; MFAP4 (BioGRID) [PMID 33961781]; NIPAL1 (BioGRID) [PMID 33961781]; NOB1 (IntAct/BioGRID) [PMID 28514442]; NOTCH2NLA (IntAct/BioGRID) [PMID 25416956]; NPDC1 (BioGRID) [PMID 26186194]; NRG1 (BioGRID) [PMID 26186194, 33961781].
POMGNT2 interacts with PCDHB3 (BioGRID) [PMID 33961781]; PDGFRA (BioGRID) [PMID 33961781]; PECR (IntAct/BioGRID) [PMID 28514442, 33961781]; PLAUR (IntAct/BioGRID) [PMID 26186194, 28514442, 33961781]; PON2 (IntAct/BioGRID) [PMID 26186194, 28514442, 33961781]; PRG2 (BioGRID) [PMID 33961781]; PRPH2 (BioGRID) [PMID 33961781]; PTCH1 (IntAct/BioGRID) [PMID 26186194, 28514442, 33961781]; SCGB2A2 (IntAct/BioGRID) [PMID 28514442, 33961781]; SDF2L1 (BioGRID) [PMID 33961781]; SERPINF2 (BioGRID) [PMID 33961781]; SFTPC (BioGRID) [PMID 33961781]; SIPA1L2 (BioGRID) [PMID 33961781]; SLC9A6 (IntAct/BioGRID) [PMID 28514442, 33961781]; SLURP1 (BioGRID) [PMID 33961781]; ST8SIA5 (BioGRID) [PMID 33961781]; TAFA1 (BioGRID) [PMID 33961781]; TAFA2 (BioGRID) [PMID 33961781]; TAFA4 (IntAct/BioGRID) [PMID 28514442, 33961781]; TGOLN2 (BioGRID) [PMID 35696571]; TMEM106A (BioGRID) [PMID 33961781]; TMEM59 (BioGRID) [PMID 33961781]; TMEM74 (BioGRID) [PMID 33961781]; TMEM87A (BioGRID) [PMID 33961781]; TNIP1 (BioGRID) [PMID 36898370].
POMGNT2 interacts with TOP3B (BioGRID) [PMID 35748872]; TRIM25 (BioGRID) [PMID 29117863]; TSPAN18 (BioGRID) [PMID 33961781]; UPK1A (BioGRID) [PMID 33961781]; WBP1 (BioGRID) [PMID 26186194]; WFDC6 (BioGRID) [PMID 33961781].